Organism: Homo sapiens
Source: DisGeNET, curated associations
Class: Disease or Syndrome

Associated genes (18):
- PTGS2 (prostaglandin-endoperoxide synthase 2): score 0.60; CTD; 5 papers
- CAT (catalase): score 0.50; CTD; 1 papers
- MMP9 (matrix metallopeptidase 9): score 0.50; CTD; 1 papers
- NOS3 (nitric oxide synthase 3): score 0.50; CTD; 1 papers
- IL1B (interleukin 1 beta): score 0.36; CTD; 1 papers
- VEGFA (vascular endothelial growth factor A): score 0.36; CTD; 1 papers
- TNF (tumor necrosis factor): score 0.35; CTD; 1 papers
- PTGS1 (prostaglandin-endoperoxide synthase 1): score 0.34; CTD; 2 papers
- NOS2 (nitric oxide synthase 2): score 0.31; CTD; 3 papers
- ADM (adrenomedullin): score 0.30; CTD; 1 papers
- CCK (cholecystokinin): score 0.30; CTD; 6 papers
- EGF (epidermal growth factor): score 0.30; CTD; 2 papers
- EPO (erythropoietin): score 0.30; CTD; 1 papers
- NRG1 (neuregulin 1): score 0.30; CTD; 1 papers
- IAPP (islet amyloid polypeptide): score 0.30; CTD; 1 papers
- LEP (leptin): score 0.30; CTD; 6 papers
- VGF (VGF nerve growth factor inducible): score 0.30; CTD; 1 papers
- GHRL (ghrelin and obestatin prepropeptide): score 0.30; CTD; 2 papers

Disease: Gastric ulcer
UMLS: C0038358
